Organism: Rattus norvegicus
Source: Rat Genome Database disease ontology annotations
Evidence codes: ISO sequence orthology; ISS sequence or structural similarity

Genes annotated directly (2):
- Krt1 (keratin 1): ISO from CTD; ISO from ClinVar PMID:19470048
- Krt16 (keratin 16): ISS from MouseDO

Further genes annotated to more specific terms (9):
- Trpv3 (transient receptor potential cation channel, subfamily V, member 3)
- Tuft1 (tuftelin 1)
- Dsp (desmoplakin)
- Snrnp48 (small nuclear ribonucleoprotein U11/U12 subunit 48)
- Serpinb7 (serpin family B member 7)
- Kank2 (KN motif and ankyrin repeat domains 2)
- Krt6c (keratin 6c)
- Jup (junction plakoglobin)
- Aqp5 (aquaporin 5)

Disease: nonepidermolytic palmoplantar keratoderma
A palmoplantar keratosis characterized by a well-demarcated, symmetric keratoderma located in palms and located in soles.
Identifier: DOID:0050428
Synonyms: NEPPK; NONEPIDERMOLYTIC PALMOPLANTAR HYPERKERATOSIS; PPKNE; Thost-Unna Syndrome; Unna-Thost Syndrome
Parent terms: is a palmoplantar keratosis
Child terms with annotated genes: KRT1-related nonepidermolytic palmoplantar keratoderma (1); palmoplantar keratoderma and woolly hair (4); Nagashima-type palmoplantar keratosis (1); Naxos disease (3); Bothnian type palmoplantar keratoderma (1); focal nonepidermolytic palmoplantar keratoderma (2); focal or diffuse nonepidermolytic palmoplantar keratoderma (1)
